# enriched in NK cells (receptor activation) (M61.2)

Organism: Homo sapiens
Source: Blood transcription modules (Li and others, 2014)

Genes (16):
- KIR3DL1 (killer cell immunoglobulin like receptor, three Ig domains and long cytoplasmic tail 1)
- ZAP70 (zeta chain of T cell receptor associated protein kinase 70)
- KIR2DL3 (killer cell immunoglobulin like receptor, two Ig domains and long cytoplasmic tail 3)
- KLRD1 (killer cell lectin like receptor D1)
- KIR2DS2 (killer cell immunoglobulin like receptor, two Ig domains and short cytoplasmic tail 2)
- KIR2DL1 (killer cell immunoglobulin like receptor, two Ig domains and long cytoplasmic tail 1)
- CARD11 (caspase recruitment domain family member 11)
- KIR2DL2 (killer cell immunoglobulin like receptor, two Ig domains and long cytoplasmic tail 2)
- PRKCQ (protein kinase C theta)
- CD96 (CD96 molecule)
- CD244 (CD244 molecule)
- KIR2DL4 (killer cell immunoglobulin like receptor, two Ig domains and long cytoplasmic tail 4)
- KLRK1 (killer cell lectin like receptor K1)
- ITK (IL2 inducible T cell kinase)
- CD247 (CD247 molecule)
- KIR2DS1 (killer cell immunoglobulin like receptor, two Ig domains and short cytoplasmic tail 1)
